# roscovitine CTD 00003426

Organism: Homo sapiens
Source: Enrichr library DSigDB
Set type: genes related to a drug: targets, kinase assay hits, perturbation signatures and literature links
Resource: http://tanlab.ucdenver.edu/DSigDB/DSigDBv1.0/

Genes (28):
AIFM1 BAX BCL2 BIRC5 CASP3 CASP9 CCNA2 CCNB1 CCND1 CDK1 CDK2 CDK5 CDKN1A CSNK1D CYCS DAB2 DIABLO DYRK1A GEM MCL1 PARP1 RB1 SMN1 SMN2 SP1
TDP1 TP53 XIAP
